Organism: Xenopus laevis
Source: Alliance of Genome Resources disease annotations
Evidence codes: IEA electronic annotation

Associated genes (2):
- kcnn4.S (potassium channel, calcium activated intermediate/small conductance subfamily N alpha, member 4 S homeolog): implicated via orthology, IEA based on KCNN4 (Hsa)
- kcnn4.L (potassium channel, calcium activated intermediate/small conductance subfamily N alpha, member 4 L homeolog): implicated via orthology, IEA based on KCNN4 (Hsa)

Disease: dehydrated hereditary stomatocytosis 2
A dehydrated hereditary stomatocytosis that has material basis in heterozygous mutation in the KCNN4 gene on chromosome 19q13.31.
Identifier: DOID:0111577
Synonyms: DHS2; KCNN4-RELATED CONDITION
Parent terms: is a autosomal dominant disease; is a dehydrated hereditary stomatocytosis
